GO term: 'de novo' pyrimidine nucleobase biosynthetic process
Species: Candidozyma auris
Database: Gene Ontology annotations
Description: The chemical reactions and pathways resulting in the formation of pyrimidine nucleobases, 1,3-diazine, organic nitrogenous bases, beginning with the synthesis of a pyrimidine ring from simpler precursors.
Identifier: GO:0006207
Synonyms: 'de novo' pyrimidine base anabolism; 'de novo' pyrimidine base biosynthesis; 'de novo' pyrimidine base biosynthetic process; 'de novo' pyrimidine base formation; 'de novo' pyrimidine base synthesis
Parent terms: is a pyrimidine nucleobase biosynthetic process
Aspect: biological process
Evidence codes: IEA electronic annotation

Genes annotated directly: acts upstream of or within, IEA (4):
B9J08_005231, CJI97_002269, CJI97_002796, CJI97_003384
